Phenotype: Sebaceous gland carcinoma
Species: Homo sapiens
Database: Human Phenotype Ontology gene annotations
Description: A carcinoma that arises in a sebaseous gland (an exocrine gland of the skin that secretes sebum, a waxy substance)
Identifier: HP:0030410
Synonyms: Sebaceous carcinoma
Parent terms: is a Skin appendage neoplasm

Genes with this phenotype in their diseases (2):
- MLH1 (mutL homolog 1): Muir-Torre syndrome (OMIM:158320, 3/3)
- MSH2 (mutS homolog 2): Muir-Torre syndrome (OMIM:158320, 3/3)
